Organism: Canis lupus familiaris
Source: Gene Ontology annotations
Aspect: biological process
Evidence codes: IBA biological aspect of ancestor; IEA electronic annotation

Genes annotated directly (2):
- ABHD2: involved in, IBA; IEA
- ABHD6: involved in, IBA; IEA

Genes annotated directly: involved in, IEA (5):
A0A8I3NF46, ABHD12, LYPLA2, MEST, MGLL

Further genes annotated to more specific terms (19):
APOC3, PNPLA1, PNLIPRP3, LIPC, PNPLA3, ABHD16B, LIPG, ABHD12B, AADAC, APOA5, APOA2, PNPLA5, LPL, PNPLA4, ABHD16A, DAGLB, DAGLA, PNPLA2, LIPE

GO term: acylglycerol catabolic process
The chemical reactions and pathways resulting in the breakdown of acylglycerol, any mono-, di- or triester of glycerol with (one or more) fatty acids.
Identifier: GO:0046464
Synonyms: acylglycerol breakdown; acylglycerol catabolism; acylglycerol degradation
Parent terms: is a acylglycerol metabolic process; is a neutral lipid catabolic process; is a glycerolipid catabolic process
Child terms with annotated genes: triglyceride catabolic process (12); diacylglycerol catabolic process (4); monoacylglycerol catabolic process (5)
